Organism: Homo sapiens
Source: Harmonizome
Gene-disease associations sourced from curated repositories, GWAS catalogues, animal models and the scientific literature

ATXN3, SERPINC1 (Hereditary Antithrombin Iii Deficiency)
COL1A2, COL2A1 (Hypochondrogenesis; An osteochondrodysplasia that has_material_basis_in a mutation in the COL2A1 gene which affects bone growth and results_in a small body, hydrops fetalis, and abnormal ossification located_in vertebral column or located_in pelvis. The disease has_symptom enlarged abdomen. (Human Disease Ontology, DOID_0080044))
ASXL1, CD274, CHIT1, JAK2 (Post Polycythaemia Vera Myelofibrosis)
LEP (Combat Fatigue)
EDN1, PLCB4 (Auriculocondylar Syndrome)
APOE, F5 (Perinatal Arterial Ischemic Stroke)
TRIM21 (Maternal Autoimmune Disease)
LGALS9 (Chronic Active Viral Hepatitis)
CYP11A1, LIPA, SGPL1 (Adrenal Calcification; Calcification within the adrenal glands. (Human Phenotype Ontology, HP_0010512))
HSD3B1 (Exaggerated Placental Site)
MMP2, MMP9 (Ocular Larva Migrans)
HCRT (Hypersomnia, Post-Traumatic)
RUNX1, RUNX1T1 (Multiple Cranial Nerve Palsy)
POMC (17,20-Desmolase Deficiency)
MUC1 (Low Grade Malignant Neoplasm)
GH1 (Partial Hypopituitarism)
PLAT, PTGS2, TSC1, TSC2 (Chylopericardium)
CKS1B, CKS2 (Benign Neoplasm Of Prostate)
INS (Mptp Poisoning)
SLC16A1 (Erythrocyte Lactate Transporter Defect)
CACNA1S, ENG, RYR1 (High-Output Congestive Heart Failure; A form of heart failure characterized by elevated cardiac output. This may be seen in patients with heart failure and hyperthyroidism, anemia, pregnancy, arteriovenous fistulae, and others. (Human Phenotype Ontology, HP_0001722))
HSPA9, SLC25A38 (Autosomal Recessive Sideroblastic Anemia)
MMP9 (Exacerbation Of Multiple Sclerosis)
PDE4D, PRKAR1A (Acrodysostosis; A dysostosis that results_in shortening of interphalangeal joints located_in hand or located_in foot along with mental deficiency. (Human Disease Ontology, DOID_14669))
ITGA2B (Qualitative Platelet Disorder)
ALDH5A1, AXL, CRLF1, RNF111, VIP (Comitant Heterophoria)
IL2 (Metastatic Malignant Solid Neoplasm)
CHRM3 (Urethral Obstruction Sequence)
HLA-DRB1, RBM45, TNF (Post-Streptococcal Reactive Arthritis)
CDH1, CTNND1 (Blepharo-Cheilo-Dontic Syndrome)

Collection: DisGeNET Gene-Disease Associations
